Organism: Caenorhabditis elegans
Source: WormEnrichr library GO Biological Process GeneRIF
Set type: genes linked to the term through PubMed papers that mention both

Genes (17):
- blmp-1 (B lymphocyte-induced maturation protein 1 homolog)
- ced-3 (Cell death protein 3 subunit p17)
- ced-4 (Cell death protein 4)
- ced-9 (Apoptosis regulator ced-9)
- dre-1 (F-box domain-containing protein;F-box protein dre-1)
- dsh-2 (DiSHevelled related)
- egl-1 (Programmed cell death activator egl-1)
- fpn-1.1 (Solute carrier family 40 member)
- let-99 (Protein let-99)
- lgl-1 (Lethal giant larvae homologue 2 domain-containing protein)
- mig-5 (Segment polarity protein dishevelled homolog mig-5)
- pmk-3 (Mitogen-activated protein kinase pmk-3;mitogen-activated protein kinase)
- sma-10 (Leucine-rich repeats and immunoglobulin-like domains protein sma-10)
- sma-6 (Serine/threonine-protein kinase receptor sma-6)
- tom-1 (Lethal giant larvae homologue 2 domain-containing protein;V-SNARE coiled-coil homology domain-containing protein)
- unc-13 (Phorbol ester/diacylglycerol-binding protein unc-13;Protein kinase C)
- unc-18 (Acetylcholine regulator unc-18)

Set: positive regulation of cellular process (GO:0048522)
